Gene list: Lymphoblastic Leukemia In Children
Species: Homo sapiens
Database: Harmonizome dataset DisGeNET Gene-Disease Associations
Link: https://www.disgenet.org/browser/0/1/0/C3826044
Set type: disease
Association: gene-disease associations curated from genetic association studies
Measurement: genetic association by data aggregation from genome-wide association and other genetic association studies

Genes (16):
BCL2 TXN ATM RUNX1 GLS BTG1 P2RY8 CYP1A1 NR3C1 CRLF2 DHFR KMT2A MTHFR TP53 UGT1A1 PBX1
